Transcription factor: ZBTB40 (zinc finger and BTB domain containing 40)
Species: Homo sapiens
Database: ChEA3 tissue library, osteoblast
Content: genes co-expressed with the factor in samples of this tissue

Co-expressed genes (300):
MTMR3, ZSCAN29, UBR4, ZNF75D, ARHGEF11, HECTD4, UVSSA, TEP1, ZKSCAN8, ZC3H11A, STRIP1, CRAMP1, SF3B1, MED23, STAG3, ZNF224, ZNF514, DENND11, KLHL36, NSD1, TRAPPC10, EP300, AGO4, UBR2, TP53BP1,
LONP2, GPBP1L1, RGL4, ANKRD17, UBN2, TMEM248, ZZEF1, GON4L, SUDS3, MIA3, INPP4A, HPS4, TSC1, PIKFYVE, NOTCH2, PUM1, NSD3, SETD5, CPD, DGKQ, CDK13, KIRREL1, PHF8, MON2, RBM33,
POMT1, WDR11, RBM5, PRR14L, ZNF234, ZNF558, DOP1A, TTBK2, ZNF134, SH3GL1P1, DYRK1A, KANSL1, NF1, HECTD1, MPDZ, TAF1, ZNF304, ZNF182, TNRC6A, ZNF671, BPTF, TRIP12, DNAH1, ZBTB43, TMEM184C,
VPS13D, TRAPPC11, UBE4A, CMTR2, DDX17, LHX4, N4BP1, PIP4K2B, BMS1P4, ZNF615, ECPAS, BRD10, MAVS, PLXNA1, ZNF780B, HEATR5B, CICP14, CIPC, AASS, SETD2, DGKE, ZNF783, ZNF12, BTAF1, ZKSCAN1,
CBFA2T2, CHD8, ZNF658, NFRKB, DNAJC16, ZNF852, OSBPL7, ITSN2, SPTAN1, ATXN7, SMG1, ZNF160, LMTK2, MRPS31P5, FKBP9, WASH5P, VPS50, ANKIB1, ADAM17, KRIT1, FKBP15, SPTBN1, ARHGEF12, SP1, TMCC1,
GTF2I, RANBP2, SNX19, CREBZF, KRABD3, VWA8, WDFY3, SPG11, ZNF879, CLCN6, THOC2, USP35, SETDB1, ZSCAN25, ZNF81, ZNF112, RAB11FIP1P1, USP38, REV1, HERC2, EFCAB14, PDXDC2P, DIDO1, NUFIP2, WDR27,
FNBP4, ZNF318, ZNF17, SUN1, SZT2, PLEKHM3, AF011889.5, SON, CHD2, ZNF236, RUFY3, CLDN12, BMS1P2, KMT2C, UBR5, ZNF225, RALGAPA1, MACF1, EXOC6B, GAPDHS, KIDINS220, GPT, ZNF623, PCNX1, TTC14,
NBPF12, ZXDC, ZNF248, ZNF251, DCDC2B, MLH3, ZNF767P, AASDH, LRRC37A16P, ARHGEF10L, SNRK, LCA5, EXT2, TUT7, ATRN, SETX, ZNF594, PSEN1, KIAA0319L, TP53INP1, RAD52, GPATCH2L, MKLN1, ZNF776, NPIPB4,
ASH1L, PFN1P2, TBC1D24, PIGG, SPG7, BLTP1, MBTPS1, RPL32P3, PLEKHA8, ATG2B, ATG16L1, MBD1, TUBGCP6, KLC1, MARCHF6, ZNF132, TK2, KMT2A, PARGP1, WWC3, RIPK1, VPS39, PCNX4, EXOC8, ZNF263,
ZNF638, FAM193A, RP11-274B21.1, ZNF418, GAPVD1, TMEM63A, USP24, USP34, ADCY6, ARID4B, LMF1, ZNF211, CMTM4, GATAD1, GOLGA3, PCF11, KATNIP, ZNF417, ZNF510, ZRANB1, MCC, TRIM4, RALGAPB, ZNF354C, ATAD2B,
YTHDC2, DCAF17, INVS, RP11-632K20.7, ABCC10, VPS26B, KDM5B, SRGAP2, GOLM2, DSTYK, ZMYM2, PKD1, SCAF11, NR2C2, NKTR, RBM39, SS18, GIGYF1, INTS3, MED13, SLC49A4, SPIN3, ZNF229, RBM12B, TNKS2,
KHNYN, FAN1, ZNF45, GCC1, DIP2A, MTOR, SCAF8, NPHP3, DDI2, PPP1R12B, INO80D, ZNF491, WDR26, USP9X, BRAF, EVC, PLGLB1, STK36, RP11-295P9.13, LRRC37A2, CLIP4, CLASP1, HELZ, FOXJ3, RHOBTB1
